Set: Cardiac Stem And Precursor Cells
Species: Homo sapiens
Database: Enrichr library PanglaoDB Augmented 2021
Set type: marker genes of a cell type
Resource: https://panglaodb.se/

Genes (113):
AADAT, ABCG2, ADAMTS15, ADCY6, ADGRL2, AMOTL2, ANKRD1, ANTXR1, BCAR1, BMP4, CACNA2D1, CAP2, CASKIN2, CCND1, CD276, CDR2L, CHST3, COL12A1, COL4A1, COL4A2, DAB2IP, DDAH1, DOCK1, EDNRA, EGFR,
ENAH, EPHA2, ERRFI1, ETV2, FAT1, FERMT2, FIGN, FKBP10, FKBP9, FLNC, FN1, FRMD6, FSTL1, FUT4, FZD7, GATA4, GATA6, GLI2, GNA11, GNG12, GPX8, ISL1, KIF7, KIT, KITLG,
LAMB1, LAMB2, LAMC1, LAPTM4B, LARP6, LIFR, LRIG3, LRP4, MAGI1, MESP1, MID1, MPDZ, MYH6, MYO1B, NCKAP1, NES, NKX2-5, NR2F2, NUAK1, OBSL1, PACSIN3, PARVA, PCGF2, PKDCC, PLOD2,
PLS3, PPIC, PRRG1, PTPN21, PTPRF, PTPRG, RAI14, RBFOX2, RHBDF1, RND3, SCARA3, SERPINH1, SH3D19, SLIT2, SMAD6, SMARCA1, SNAI2, SNX7, SRPX, STC2, SYDE1, TANC1, TBX18, TBX3, TBX4,
TEAD1, TEAD3, TEAD4, TENM3, TJP1, TSPAN12, TSPAN6, TTC23, UACA, WNT5A, WT1, WWTR1, YAP1
